Disease: oculopharyngeal muscular dystrophy 2
Species: Homo sapiens
Database: GenCC gene-disease validity submissions
Identifier: MONDO:0958195

Genes (1):
- HNRNPA2B1 (heterogeneous nuclear ribonucleoprotein A2/B1): strong (autosomal dominant, G2P) PMID:35484142
